microRNA: gga-miR-12292-3p
Species: Gallus gallus
Database: miRDB v6.0
Method: targets predicted by MirTarget, scored from 50 to 100; a score above 80 is most likely real

Predicted targets, score 80 to 90 (13):
TRIM39.2, CCN2, STMN4, RTTN, LOC101750757, CAPN8, CAPN1, MCRS1, SLC29A4, TCFL5, METTL4, FBXO42, DHRS3

Predicted targets, score 90 to 100 (2):
SGF29, UGGT1

Transcript models since retired from RefSeq, score 80 or more (12):
- XM_015297029
- XM_015294361
- XM_003642995
- XM_015273947
- XM_015273946
- XM_015273948
- XM_015273944
- XM_015273951
- XM_015275834
- XM_015273950
- XM_015274291
- XM_015274250
